Organism: Homo sapiens
Source: miEAA, NPInter precursor

microRNAs (4):
- hsa-mir-148a
- hsa-mir-148b
- hsa-mir-181d
- hsa-mir-320a

microRNA set: LINC00909
